Organism: Mus musculus
Source: Enrichr library miRTarBase 2017
Set type: experimentally supported targets of a microRNA
Resource: http://mirtarbase.mbc.nctu.edu.tw/

Genes (179):
Inip, Agtrap, Cdk7, Nudt19, Iws1, Nol10, Timm17b, Epg5, Dhx8, Lgr5, Rpl7l1, Nwd1, Ppp4r2, Axl, Slc6a2, Lrch3, Tns4, Adarb1, Csf2ra, Dlgap5, Cpox, Aco1, Asxl2, Gga2, Snx30,
Tprkb, C20ORF194, Taf1, Elk1, Cntn2, Comt, Niban1, Ccdc167, Zng1, Lsm11, Zfp553, Rbbp8nl, Slc17a8, Tmod1, Fbxo22, Ca5a, Mrpl19, C3ORF33, Mob4, Nras, Tecpr2, Zyg11b, Xcr1, Dcp2, Pkd2,
Mpv17, Ciapin1, Camsap1, Map3k7, Csf3r, Krr1, Tet1, Adam28, Pdxdc1, Med16, Apbb2, Pus7, Adsl, B4galnt2, Vps72, Veph1, Ap5z1, Zdhhc20, Ddx51, Ndufaf7, Lrrc3, Rmi2, Pdpk1, Polr3f, Kctd14,
Polr1e, Taf1a, Pogk, Igsf6, Uvssa, Rad51d, Otud7b, Npy1r, Polr1g, Mprip, Abhd15, Cdh1, Sass6, Chic1, Ube2c, Il11, Mob3c, Gemin8, Stxbp4, ZNF878, Tmem50a, Tmed5, F10, Klhl24, C17ORF100,
Ogdh, Erich1, Sgpp2, Ttbk2, Bambi, C4ORF46, Rft1, Fbxl16, Aida, Ppp1r2, Haus2, Gmip, Tmppe, Ybx1, Sppl2a, Tcea1, Mpp7, METTL2A, Wdfy1, Lima1, Abitram, Fktn, Fsd1l, Dnal1, Alox12,
Smyd4, Cxcl11, C8ORF48, Abl2, Slc7a2, Tmem278, Mau2, Rhag, Bckdk, Dph6, SLX1A, Slc10a1, Creb1, Spc24, Rint1, Gprc5c, Tirap, Ptpn7, Ca5b, Adcy6, ZNF778, Ccdc78, Mylip, C17ORF75, Hyal1,
Ago1, Mapkap1, Camk4, Btaf1, Ndor1, Glrx2, Cd300a, Abcd4, Ephb3, Gla, Gad2, Lrrc14b, Zfyve27, Pigv, Psmb11, Ifngr2, Ybey, Psmd9, Hsbp1l1, Fxn, Ftsj1, Ift46, Slc23a1, Elf1, Nav1,
Il5ra, Lypla1, Magt1, Anapc16

Gene set: mmu-miR-3064-5p
